Organism: Mus musculus (genes given as human orthologs)
Source: Harmonizome dataset Allen Brain Atlas Adult Mouse Brain Tissue Gene Expression Profiles
Set type: tissue
Association: gene-tissue associations by differential expression of gene across tissues
Measurement: gene expression by in situ hybridization

High expression (734):
MAB21L4, SLAIN2, LRRC71, OPTC, GPR55, NRG3, ARRB1, SLC35D2, CDC42BPA, CCL1, TTLL10, MIS18BP1, GRIA4, ZNF394, HECA, SLC2A1, TBC1D32, DNALI1, NAA16, ETFA, ITGA8, TMEM94, FOXA2, SERF2, WDR38,
IFT70B, C20orf96, PRPF38B, KDM2B, RELA, TTC21A, B3GNT5, BHLHE23, TM4SF1, DYTN, DNAH12, ACOT2, RELN, RAD9A, THEM4, UBE2L3, EEF1AKMT1, TTC16, ZNF799, PLTP, OPN3, CFAP54, BMP1, AQP4, CA9,
SRL, NAT8B, C6orf118, KCNG2, VIM, GJA1, TMEM201, IK, RNF112, PES1, UAP1L1, OR10S1, FAM167A, CFAP126, GABRG2, PIGC, PAQR6, CYTH3, FOXK2, SPINT1, DCAF6, CCDC17, STYXL2, ALS2, CAPSL,
CDH22, WDR54, KCNN3, MRPL9, KITLG, NFKBIL1, RTP2, CRELD2, DLL4, CCDC191, ZDHHC14, OR9A2, DBI, SELENOS, NIPSNAP1, ZNF142, TMEM33, MRPL49, DNAH6, HIPK1, APPL2, SPATA18, MTMR4, ANKEF1, ASTN2,
DRG2, CFAP161, ALPK2, CCDC28B, TMEM212, PTCHD4, GPR63, PCM1, MTCL1, CORO2B, CLDND1, MLST8, CLCN7, PCDHGA6, CKAP4, RNF19B, NLRP12, RAG2, CFAP91, TMEM47, PHC2, SMAD9, SPAG8, LRRC43, GPR180,
ITPKB, SAXO4, LHPP, ARMC2, CDK5RAP2, LHX1, FNIP2, AK7, B3GALNT2, KLF8, ZNF780B, PCBP4, SBK3, NREP, H2BW2, UBXN10, RARRES2, MMP24, TEX261, AP2A1, RICTOR, PREX2, FAM78B, ADGRG6, LRIG1,
ARHGAP31, AFF1, RFX4, OPRD1, DIPK2A, TEKT1, DUSP10, POLR3K, DUSP11, FAM107A, CCDC180, ARHGAP5, CCL28, CEP126, TNFSF8, PDE5A, PEX13, SAYSD1, CNR1, E2F1, ZIC1, ATP13A2, CXCL14, RASSF9, COL18A1,
PCDHA13, SPAG16, RBFOX2, ZNF445, DNHD1, VWA3A, SPRY3, SLC25A18, UQCR10, EMC7, CDK17, FSHR, CD9, RNH1, PTPRZ1, MAPK15, TRPC3, TRIM40, SPSB1, PPP6R2, PRKG1, GTF2E1, TMEM204, ICMT, CR2,
C22orf23, S100A13, TST, CBLL1, EFHB, APH1B, ANKUB1, HSD11B1, IDE, DAP, DLEC1, TTC29, CALHM2, CARD6, CFAP43, KRABD3, DIRAS2, CASQ2, LRRC36, RDH11, SYNE1, GRM4, FGF7, SLC41A3, GDPD1,
FOXP4, MANBA, PTPRM, SNRNP200, TTLL5, ATP1A2, ATP2A3, MRGPRG, RBL2, SLC4A4, SLC6A1, ZNF219, NR1I2, TMED10, GAREM2, DUS3L, KMT2A, SLC9A3, ZEB1, FOXJ1, PAXBP1, KCTD18, DRC11, QRSL1, LURAP1,
CRTAM, GNG13, EDNRB, GPR37L1, CHML, PHF10, UCN, CEP85, TPH2, CEP72, NEUROD1, HELT, GRIN2C, PPP6R1, TAF9B, MIA, FAM117A, LAMTOR3, NPAS3, ABLIM1, PRDM16, SEPTIN2, PCSK6, GDF10, HBEGF,
MYO1E, POLE4, ENKUR, RAB5C, DCUN1D5, SELENON, CNN3, SMG1, FAM107B, CRHR1, MEX3C, SLC35C1, ERC1, DSG2, CFAP157, ZDHHC18, TTLL8, ATP1B2, HEATR5A, GIT2, CXCR4, LOC100507656, SHMT2, CXCR1, SYNDIG1,
PLXDC1, TUBB3, CDC42EP4, RO60, NSL1, PTPN13, STK17B, HOPX, CBLN3, NEXN, PLA2G7, ANO6, TULP3, STRN3, TTC12, KCNT1, CBLN1, PGCKA1, LGI4, CEP76, GAPT, CCNK, KNDC1, ITPRIPL2, CHN2,
C1orf21, PAPPA2, HEPACAM, ZBTB46, PLPP6, MTHFD2L, ODF2, MLPH, THRAP3, DDX3Y, SQLE, CSRP2, PTPRR, TMEM64, LCAT, TMEM135, SLC2A2, DGKD, CFAP141, HHEX, RMDN3, TMEM41A, C2orf81, CDH15, TIMP4,
PITPNM1, SAT1, DAO, ACSBG1, CFAP100, SPECC1, LRRFIP1, PEPD, PSD2, IER3IP1, A2M, RP2, PCDHGA3, C1RL, ETV1, RXYLT1, MYORG, MYO7A, NLRP10, CTHRC1, NAV2, GRID2, MIEF1, SLC1A6, ABCD3,
SLC20A2, TJP2, PCP2, GRIK2, PCDHAC2, CATSPER1, RABEP1, WIZ, TSPAN11, HIPK2, PSPC1, SEC31B, SKI, IL16, ST8SIA5, WDPCP, HOMER3, FXR2, PPP1R17, NWD1, MPEG1, LGR4, CYP4F2, HCN4, PDHX,
NAAA, INTS6, H4C16, CABCOCO1, EN2, RNF166, VMAC, FGD3, TRMT9B, SVIL, DRC1, ETFB, KIT, GGCT, PDCL, SLC35D1, PAQR5, CCL11, CHD7, ITGA3, LRRC46, PPM1B, PDLIM4, VWCE, INPP4A,
VCF1, GALNT13, ZIC2, TSPAN8, SLC1A3, FBXO33, AKT2, PKP3, ATXN7L1, MYBPH, MAF1, CAPN10, CCL3L3, TBX3, PARP4, DCDC1, FAM47A, SLC16A9, BTG1, FAR2, STK36, ADIPOQ, GLDC, SNRK, PLEKHD1,
ZNF518B, MKRN3, HPCAL1, FHL1, SFR1, PDRG1, CD63, ETNPPL, PTCHD1, DACH1, RADIL, PPT2, PPIL6, OR10C1, MDH1B, ARHGEF37, PDP2, IGFBP5, SLC6A2, CCDC97, HES3, MAP3K19, METRN, THOC2, SFXN4,
SMOX, TMEM145, PRAG1, SMPDL3A, MTSS1, INTS11, SMARCD2, AK9, MSI1, TMEM109, PRSS57, ST3GAL2, FADS2, SIX2, ITGB1BP1, LRP8, CCDC78, STRIP2, FLNA, POGK, KRT27, PYGL, COXFA4L2, MRPL53, TRIM10,
KCNMB1, DRC9, CACFD1, PPFIA1, PROK2, PCDHGB3, KCNA6, RPRD1B, FAM216B, AMER3, MTUS1, TTLL9, PHAX, GSAP, UBR7, MAEA, MPP3, MAVS, FRMPD4, LIAT1, SPATA4, TMX3, SYBU, ODAD1, CBFB,
DNAJC4, CFAP44, KRT76, SPARC, P2RX4, DCK, ANKRD52, SEC61A1, CDHR4, NTN1, WWTR1, THSD7A, EDEM3, PATJ, HUNK, DHX29, MBD5, HTR1B, GPRC5C, DYNLRB2, INPP5E, CADM3, CHGB, CCDC137, UMOD,
CEP295NL, WASHC4, SPTB, ELMOD3, HAUS5, MCC, IGLON5, SLC22A4, MPZL1, ARAP1, SOX9, KCNC1, SMC3, NTM, HK2, RHOD, GJD4, DEGS1, C5orf63, ASPH, PPAT, CLDN5, RHOU, LRCH1, ANKLE1,
MOS, ZNF180, ESM1, RAF1, EXOC6B, EML5, HERC3, COL5A3, FRMPD2, KCNK10, FEM1B, PRKG2, ACAA2, KCNA10, ALPL, DUSP5, EXOSC1, FOXO3, IFT43, CDKN1B, TPRKB, PSORS1C2, HIF3A, PHC3, PFKFB4,
TOB1, GRIN1, RAB34, H1-0, CFAP300, SLC25A40, DNM3, PHF2, LAPTM4B, CALU, LIG3, C6orf163, LRRN4, TMEM61, ITGB8, TFCP2L1, CRIP3, PPTC7, ZNF12, LRRC8C, TMEM107, C10orf53, MAMDC2, ARAP2, MIER1,
MYO10, CDK2AP2, COL27A1, MXRA8, EHD2, ZNF688, IFT81, ID4, IL12A, IER3, EIF2AK2, PCDHAC1, BBS9, CHERP, SAMD8, LXN, PTCHD3, DARS1, GYG1, PCDHB1, DGUOK, UGT2A2, PTGER1, GLB1, BTBD1,
RHCG, DNAH9, EXPH5, SRD5A3, DGKZ, GRM1, ASCC1, GNA13, NYAP2, BET1, MAPKAPK3, WSCD2, SCGN, ZNF687, RRP15, THEMIS, LINGO3, EBF2, SLC27A1, ACKR1, NOXRED1, NUP153, STAC, PRELP, CELF4,
PTPRB, SERPINE2, RGMA, APLP2, PTPN22, EOGT, OR51I2, KCTD2, ZNF641, PIGK, DNAJC3, IKBIP, GSKIP, CNOT9, PIGG, SEMA3B, ELF3, NHSL1, SVEP1, NKAIN4, SORBS3, PCDHGC3, CA12, C8G, WLS,
CORIN, BRPF1, ITFG2, ECRG4, ABHD3, WIPI2, SERPINB2, CIDEA, OR1L8, TMEM44, ZFP36L1, SMC1A, MYOG, CA8, TM2D2, RGS8, VPS13B, DNAH14, CDK5, SSB, OR56A4, ACTBL2, ST3GAL6, EFHC1, C1orf198,
EPAS1, CSDC2, SUSD2, CERK, PSMD11, CCDC116, AKNA, RGS5, BCAR1

Low expression (454):
MFAP2, MID1, PRR5, C1orf54, CCS, MBL2, CASTOR1, C11orf24, TCL1A, EIF4EBP2, NOL3, RNASEH2B, TGFBRAP1, FGL1, TDRD3, FSCN2, CRYZ, FAM174C, CCR5, NMUR2, CREM, SLC12A9, CXCL17, GLP2R, GKN1,
PDE6A, OR8H1, POC1A, NXNL1, NARS2, BHLHA15, SH3BP1, WDR45B, IL27, IL18BP, SGK2, HGFAC, MAP3K11, PPFIA3, CRISPLD1, N4BP2L1, HOGA1, UGT1A3, FEZF2, HERC6, TYK2, FAM241B, EBP, HES5, DDI2,
HOXA4, NFYB, ANKRD11, MCM6, CPLANE2, WDR91, RAB27A, PITX3, RAC2, NPAS4, F10, PGM2, ASPDH, CST9L, HNF4A, SIRPB1, ASCC2, VPS37C, S100G, HTR3A, RGS7, TIPIN, GRHPR, H2BC10, IRF2,
CRYBG3, PTBP3, EIF2AK1, TOR1B, HSD17B13, NMT2, CWC25, YIPF4, SPMIP9, FBXO32, EXTL1, DENND4A, ARHGEF1, SLC35G6, SIRT3, C14orf39, PFDN1, CDK19, ADAT1, GGA2, DNAJC8, CD96, TNPO3, TEX28, TERB1,
BSPRY, PLEKHA1, PCGF6, CLEC4A, PHF23, SEPTIN14, MMP19, EZH1, SERPINA10, ASTE1, RBM19, RABGAP1L, FBP1, PKN1, SYPL2, VILL, AMACR, GAL3ST1, F2, TLR1, DR1, GPR84, UPP2, NUDT1, YPEL3,
VRK2, HARS2, DERL2, GRPR, PTF1A, CAMK1G, TRDMT1, EEFSEC, ARL5A, SLC35B3, ATXN7L3B, CST5, EIF6, HTR2A, ARHGEF25, GPR155, LOC102723545, DLGAP3, NUDT15, NT5DC2, BCDIN3D, MTHFD1L, SLC1A1, NOL12, MCEE,
DHRS1, ARC, BCKDK, NLE1, DSG1, SLF1, TRH, PSMD10, CTNNBIP1, ARPC5, PLEC, HDAC1, RCCD1, LANCL2, USP37, FBXO6, ENAH, HIC1, KRCC1, FGFBP1, LYZL1, LMO7, TMEM258, CCNC, DOK3,
ITGB3, GSTM3, SLIT3, GBP7, NMD3, RCC1, STRIP1, FUCA2, THBS3, YME1L1, MMS22L, CD4, CRK, ADRB1, CXCL13, CD5, CARM1, REEP3, SPNS3, DCXR, SASS6, LRRIQ4, ARL4D, PRICKLE2, CORO1A,
ZSCAN20, AP5M1, ALDH1B1, PTPDC1, ATG4A, GPR68, TRMT5, CDHR2, FAM171A2, LINGO1, CCDC182, SYTL5, KGD4, GTF2H1, TERF1, AKAP13, RIMBP2, SORCS2, AP2S1, ACO1, POFUT4, PPM1E, DCAF17, PNMT, SH3BP5L,
DKK2, RALGPS2, FCHO2, KHDRBS3, ULK3, ICAM2, AP4B1, TSLIG3C, METTL14, FNBP4, CXorf65, HHIPL1, MSH2, CTC1, SYT5, TMEM120B, ANKRD13C, GNRHR, SCN4A, TUBA1B, LITAF, CEP290, NCKAP1L, LEPROT, ZFYVE1,
VPS37A, XPO7, L2HGDH, USP1, TANGO2, KLHL10, PPIP5K2, UNC45A, FGD2, PLXNA2, IMP3, PARP3, DISC1, GALNT11, MAGEB16, ERN2, FHL2, ANTXRL, MTERF1, APPBP2, FAM161B, SHISA4, ARG1, TSC22D2, KLF10,
REXO2, HEATR1, ATP10B, TFPT, ITPRIP, WDR12, ABCF1, BCL2L2, ARHGDIA, UBE2V1, FBF1, FAM111A, IL17D, POLR2C, BAX, ATP12A, BID, RGS19, PHKA2, TIPE1, SULT1B1, GNL1, CDRT4, ARHGAP24, SMC5,
AMOTL1, MED7, ARHGAP1, NUP42, ENTPD7, ACTRT3, HINFP, CARD11, PDLIM1, PLA2G15, CSK, SFXN2, INMT, WDR47, FLJ22184, HDAC5, ATG10, MAT1A, ZSWIM6, SMURF1, ZNF366, DKKL1, TSSK3, MYH11, DEFB116,
KERA, NCSTN, VTA1, ALX3, EFNA3, LOC100130301, CDK20, ADD2, DPY30, SDHAF2, GDPGP1, PAH, SPATA19, NFXL1, ASH1L, BPGM, SYCN, PPP1R21, RETSAT, ANPEP, C1orf53, TMEM125, GPR61, PPP1R35, NDUFS6,
TMEM160, MYH3, LRRC66, CCL21, GLIPR2, ZNF383, MMP20, ALPK1, REEP6, BARD1, SLC17A5, SBNO1, ASB11, EP400, EPO, SLC9A1, NEK6, EIPR1, NDST2, CCNB1, SECISBP2L, NT5C1B, LRRC25, POU2F2, XKR8,
SNRNP27, VPS53, ALG9, SYN1, SCFD2, CAMKMT, OMA1, DMP1, ST7, GLIS2, EIF4G1, PLA2G2C, RBP4, SEC61A2, CCDC82, PIGW, RSPH6A, RNF207, OLFML2B, NUP58, DTYMK, FBXO45, HABP2, MYL6B, HSH2D,
NSUN2, RAB38, AKAP1, ZFAND2B, GFER, NVL, ESRP1, SLC9A2, POLR2K, TBC1D14, FAM110A, ZSWIM1, POFUT3, ALDH3A1, SESN2, CAMK1D, DUS1L, DACT2, ASPHD2, LIG1, HOXB4, ABCG2, DHH, GABRA5, CSNK1G2,
MS4A6A, PRSS23, GPRIN3, ZBED3, ADGRG2, ARPC1A, ACBD6, CCDC22, ARHGAP30, ESRP2, CWC15, MYH4, NUDT9, BET1L, ZNF362, EIF3B, EFHD2, ATL1, TLE4, CD302, MTERF2, PDK1, NOPCHAP1, CHRNA3, TXNRD2,
OR4Q3, HLA-DQA1, TIMM50, CD2BP2

Gene list: Lobule II, molecular layer
